Organism: Mus musculus
Source: miEAA, GO Annotations indirect mature

microRNAs (80):
- mmu-miR-5099
- mmu-let-7b-5p
- mmu-miR-743b-3p
- mmu-miR-1946a
- mmu-miR-466f-3p
- mmu-miR-340-5p
- mmu-miR-93-5p
- mmu-miR-339-5p
- mmu-miR-7b-5p
- mmu-miR-743a-3p
- mmu-miR-466n-3p
- mmu-miR-467b-5p
- mmu-miR-378a-3p
- mmu-miR-3112-5p
- mmu-miR-34b-5p
- mmu-miR-3085-3p
- mmu-miR-3087-3p
- mmu-miR-709
- mmu-miR-376b-3p
- mmu-miR-1934-5p
- mmu-miR-30e-5p
- mmu-miR-467e-5p
- mmu-miR-539-3p
- mmu-miR-3470b
- mmu-miR-5135
- mmu-miR-466m-3p
- mmu-miR-298-5p
- mmu-miR-3065-5p
- mmu-miR-466i-3p
- mmu-miR-10b-5p
- mmu-miR-329-3p
- mmu-miR-10a-5p
- mmu-miR-106b-5p
- mmu-miR-3076-3p
- mmu-miR-33-5p
- mmu-miR-467d-5p
- mmu-miR-466q
- mmu-miR-466a-3p
- mmu-miR-335-3p
- mmu-miR-5101
- mmu-miR-362-3p
- mmu-miR-106a-5p
- mmu-miR-381-3p
- mmu-miR-3089-5p
- mmu-miR-665-3p
- mmu-miR-467g
- mmu-miR-15a-5p
- mmu-miR-467c-5p
- mmu-miR-7a-5p
- mmu-miR-466e-3p
- mmu-miR-5108
- mmu-miR-3082-5p
- mmu-miR-20a-5p
- mmu-miR-876-5p
- mmu-miR-34a-5p
- mmu-miR-26a-5p
- mmu-miR-20b-5p
- mmu-miR-3099-3p
- mmu-miR-1199-5p
- mmu-miR-706
- mmu-miR-1955-5p
- mmu-miR-181a-5p
- mmu-miR-804
- mmu-miR-297b-3p
- mmu-miR-425-5p
- mmu-miR-1195
- mmu-miR-297a-5p
- mmu-miR-669m-3p
- mmu-miR-136-5p
- mmu-miR-466d-3p
- mmu-miR-467f
- mmu-miR-467h
- mmu-miR-466o-3p
- mmu-miR-546
- mmu-miR-17-5p
- mmu-miR-301b-3p
- mmu-miR-3064-5p
- mmu-miR-19b-3p
- mmu-miR-681
- mmu-miR-466l-3p

microRNA set: positive regulation of double-strand break repair via homologous recombination (GO:1905168)
